Organism: Homo sapiens
Source: miEAA, miRTarBase mature

microRNAs (23):
hsa-miR-10a-5p hsa-miR-10b-5p hsa-miR-1285-3p hsa-miR-1298-3p hsa-miR-19a-3p hsa-miR-2861 hsa-miR-3187-5p hsa-miR-3189-5p hsa-miR-320a-3p hsa-miR-326 hsa-miR-361-5p hsa-miR-378g hsa-miR-421 hsa-miR-4486 hsa-miR-5008-5p hsa-miR-5189-5p hsa-miR-6089 hsa-miR-612 hsa-miR-652-3p hsa-miR-652-5p hsa-miR-6732-3p hsa-miR-6860 hsa-miR-874-5p

microRNA set: GRK6
